Organism: Homo sapiens
Source: ChEA3 tissue library, colon
Content: genes co-expressed with the factor in samples of this tissue

Co-expressed genes (300):
ARHGEF6, DOCK2, RUNX3, IL10RA, RAPGEF1, PIK3R5, NCKAP1L, IKZF1, WDFY4, GPR132, DOCK10, CXCR4, SAMHD1, KDM6B, FGD2, DOCK8, SFMBT2, HLA-DOA, AKNA, MOB3A, CYLD, HLA-DMA, CIITA, ST8SIA4, MRTFA,
ETS1, HLA-DPB1, HLA-DQB1, RASSF5, PTPRC, HCLS1, GNGT2, CD4, PREX1, ADA2, STAT5A, UCP2, CD48, WIPF1, LCP1, HLA-DRB4, SH2B3, LY86, CD72, BCL6, INPP5D, KLHL6, CELF2, PARVG, LAPTM5,
BTLA, ELMO1, HLA-DRA, LY9, IPCEF1, LCP2, SIGLEC10, MAP4K1, GPR171, P2RY8, PNRC1, SEMA4D, FOXO1, HLA-DMB, GAB3, NFKB1, CCR7, SERPINB9, TBC1D9, HLA-DRB1, ARHGDIB, THEMIS2, DAPP1, PTPN22, FNBP1,
SRGN, JAK3, ITGA4, MPEG1, SSH2, HLA-DOB, RIN3, PRKCB, SEMA4A, SH3TC1, CD53, IRF8, KDM2A, CYRIA, CPVL, ARL4C, ZHX2, RCSD1, ENTPD1, IFI30, NFATC1, TNFAIP3, FCHSD2, CD86, NR4A3,
SLC15A3, EVI2A, HIVEP2, FCGR2B, PIK3CG, GPR183, BTK, SEPTIN6, PLCB2, RASSF2, NAPSB, FYB1, IL7R, VAV1, CERKL, CCR5, AC013264.1, LPXN, MYO1G, EVI2B, ITGAL, SLA, PPM1M, RUBCN, LDLRAD4,
ITGAX, MAP3K8, IFI16, SASH3, RASAL3, NLRP1, CARD11, PLXNC1, ARHGAP30, C10orf105, LILRB1, DENND3, TNFRSF1B, ITGB7, PTPRE, TASL, THBD, TAGAP, FCMR, MYO9B, RGS2, RAB8B, FMNL1, IQSEC1, CYBB,
LAT2, EMILIN2, PDE7A, STK10, PFKFB3, ACAP1, CLEC2D, TLR6, CLEC7A, FLT3, CD300LB, SP110, PACS1, TLR2, RELT, SLC12A6, CDH23, IRF1, MAP3K1, RHOH, DENND4B, CD6, PRMT2IP, STAT5B, NAMPT,
WAS, CBFA2T3, KCNAB2, JAML, EVL, RAB31, ZNF331, PIP4K2A, ZFP36, LILRA1, ADCY7, ARHGAP25, STX11, DOCK11, IL2RB, IL16, CD84, GAS7, STK17B, PIM1, ZEB2, BTN3A1, IL21R, NCOA3, CD300A,
NME8, PRDM1, PIK3IP1, C5AR1, CD83, STAT4, LSP1, NLRC5, BRD4, CCR6, PHF21A, CHST2, FMNL3, RPL32P1, CD37, GPSM3, BTN3A3, ITSN2, NR4A2, CDC42SE1, GAB2, TRBC2, SIPA1, APBB1IP, SUSD6,
PLEKHO2, LYN, YPEL5, INPP4A, MS4A14, HLA-DPA1, VSIR, MYADM, PTK2B, NAMPTP1, CD28, ADGRE5, EDEM1, PIK3AP1, TRBC1, ICOS, NLRC3, NLRP3, SNX20, BTN2A2, ETV6, PHF1, GIMAP7, NINJ1, BCL2L11,
GRK3, PSTPIP1, IRAK3, PLEKHG2, CD244, ARHGEF1, ITK, NXF1, RGCC, JARID2, ARHGAP9, RASGRP2, ITGAM, CD40LG, IGSF6, FCER1A, MSL3, ARHGAP45, TRAF3IP3, CD1C, CFP, KLF2, CXorf65, TRAC, PLEKHA2,
GIMAP6, LILRB2, SLFN11, ARHGAP4, GPRIN3, TLE3, FAM78A, POU2F2, LYST, CARD8, NFKBIZ, GNG2, CD2, CRTC2, STK4, CD93, NDEL1, SMAP2, FGL2, SCARF1, PIK3CD, ARRB2, GSAP, SP140, CD1D

Transcription factor: NFATC2 (nuclear factor of activated T cells 2)
